GO term: electron-transferring-flavoprotein dehydrogenase activity
Species: Homo sapiens
Database: Gene Ontology annotations
Description: Catalysis of the reaction: a ubiquinone + reduced [electron-transfer flavoprotein] = a ubiquinol + H+ + oxidized [electron-transfer flavoprotein].
Identifier: GO:0004174
Parent terms: is a electron transfer activity; is a oxidoreductase activity, acting on the CH-NH group of donors, quinone or similar compound as acceptor
Aspect: molecular function
Evidence codes: IBA biological aspect of ancestor; IDA direct assay; IEA electronic annotation; TAS traceable author statement

Genes annotated directly (2):
- AIFM2 (AIF family member 2, ferroptosis suppressor): enables, IDA PMID:15958387; IBA
- ETFDH (electron transfer flavoprotein dehydrogenase): enables, IDA PMID:12049629; IDA PMID:14640977; IDA PMID:8306995; TAS; 2 more
